Organism: Rattus norvegicus
Source: Gene Ontology annotations
Aspect: molecular function
Evidence codes: IEA electronic annotation; ISO sequence orthology

Genes annotated directly (6):
- Trex1 (three prime repair exonuclease 1): enables, IEA; ISO
- Atr (ATR checkpoint kinase): enables, IEA; ISO
- Msh6 (mutS homolog 6): contributes to, IEA; ISO
- Pcna (proliferating cell nuclear antigen): enables, IEA; ISO
- Wrn (WRN RecQ like helicase): enables, ISO
- Msh2 (mutS homolog 2): contributes to, ISO

Shown not to apply (1):
- Mutyh (mutY DNA glycosylase): enables, ISO

GO term: MutLalpha complex binding
Binding to a MutLalpha mismatch repair complex.
Identifier: GO:0032405
Parent terms: is a mismatch repair complex binding
